Organism: Homo sapiens
Source: Harmonizome dataset DisGeNET Gene-Disease Associations
Set type: disease
Association: gene-disease associations curated from genetic association studies
Measurement: genetic association by data aggregation from genome-wide association and other genetic association studies

Genes (20):
- CARD9 (caspase recruitment domain family member 9)
- CD1A (CD1a molecule)
- CLEC6A (C-type lectin domain containing 6A)
- CLEC7A (C-type lectin domain containing 7A)
- COX8A (cytochrome c oxidase subunit 8A)
- DEFB104A (defensin beta 104A)
- DEFB104B (defensin beta 104B)
- DEFB4A (defensin beta 4A)
- DEFB4B (defensin beta 4B)
- ELK3 (ETS transcription factor ELK3)
- EPHB1 (EPH receptor B1)
- HSP90AA1 (heat shock protein 90 alpha family class A member 1)
- IFNG (interferon gamma)
- IL17A (interleukin 17A)
- IL22 (interleukin 22)
- SLC6A2 (solute carrier family 6 member 2)
- STAT1 (signal transducer and activator of transcription 1)
- TEAD1 (TEA domain transcription factor 1)
- TLR2 (toll like receptor 2)
- USP7 (ubiquitin specific peptidase 7)

Gene list: Tinea
Link: https://www.disgenet.org/browser/0/1/0/C0040247
